Organism: Caenorhabditis elegans
Source: Alliance of Genome Resources disease annotations
Evidence codes: IEA electronic annotation

Associated genes (1):
- hrpf-2 (RRM domain-containing protein): implicated via orthology, IEA based on Hnrnpf (Mmu)

Further genes annotated to more specific terms (4):
mct-3, mct-4, mct-5, mct-6

Disease: renal glycosuria
A renal tubular transport disease characterized by decreased renal tubular resorption of glucose from the urine in the absence of hyperglycemia and other signs of tubular dysfunction.
Identifier: DOID:9432
Synonyms: GLYS; GLYS1; renal diabetes; renal glucosuria
Parent terms: is a renal tubular transport disease; is a Glycosuria
Child terms with annotated genes: cataract 47 (4)
